Gene list: PMC8416576-40199 2021 413 MOESM2 ESM.xlsx-Supplementary Table S1-Supplementary Table S1- Up Down-regulated Proteins Are Represented Below The References Are Following Below The Table
Species: Homo sapiens
Database: Enrichr library Rummagene signatures
Study: PMC8416576
Set type: gene sets mined from supplementary tables of open-access papers
Resource: https://rummagene.com/

Labelled up (159):
A1BG, ACADSB, ACO2, ACTR1B, ADAMTS15, AGT, AK3, ALB, ALDH8A1, AMBP, AMH, ANXA11, ANXA5, ANXA6, APOA1, APP, AREG, ASPSCR1, ATP5PF, AZGP1, BDNF, C1QA, C1QBP, C1R, C7,
C8G, CALM1, CALR, CAMK2B, CAPG, CAVIN1, CCT3, CCT8, CFP, COL15A1, COL1A2, COL5A1, CPN1, CPQ, CPT1A, DBP, DCN, DDAH1, DHRS4, DHRS4L1, DHRS4L2, DPYSL3, DRAM2, DRP2, EDARADD,
EEF1A1, EEF1A1P5, EGF, EIF2B3, EPHX1, F13B, F2, FGA, FGG, FKBP3, FKBP5, FLOT1, FLT4, FN1, FSCN1, FUBP1, GANAB, GC, GNB1, GRHPR, GSTA1, GSTA2, GSTA3, GSTA5, GSTM2,
GSTO1, HNRNPA1, HNRNPA1L2, HNRNPA1L3, HNRNPA3, HSP90B1, HSP90B2P, HSPA5, HSPD1, HSPG2, HYOU1, IL12A, IL6ST, KHSRP, KNG1, KRT1, KRT2, KRT9, LAMA2, LMNA, LMNB2, LNPEP, LYVE1, MAK, MAT2B,
MDH1, MDH2, MYDGF, NAGLU, NDUFA10, NGF, NME1-NME2, NME2, NME2P1, NSFL1C, NT5C, OGN, OLFML3, P4HB, PA2G4, PDE9A, PDIA6, PEBP1, PGRMC1, PHB2, PKM, PLG, PPIA, PRKCSH, PSMB8,
PSMC3, PSMC6, RBP1, RBP4, RCN1, S100A13, SCUBE1, SDC4, SDF2, SERPINA1, SERPINC1, SERPINH1, SET, SETSIP, SIRT2, SMC3, SOD3, SPARC, SPTLC2, SRP9, ST3GAL3, TAGLN2, TALDO1, TNFAIP6, TPM2,
TTR, TUBA1A, TUBB, UGDH, VDAC1, VEGFA, YWHAE, ZFYVE19, ZMYND19
